# TG(20:5(5Z,8Z,11Z,14Z,17Z)/20:2n6/o-18:0)

Organism: Homo sapiens
Source: Harmonizome dataset HMDB Metabolites of Enzymes
Set type: metabolite
Association: protein-metabolite associations by manual literature curation
Measurement: association by literature curation

Genes (34):
CPT1B CETP MTTP APOA5 LIPE APOE LIPG PLB1 DGAT1 APOB MOGAT1 CEL LIPA LIPF APOA1 MOGAT3 SLC27A1 PNLIPRP2 MOGAT2 PNLIPRP1 MGLL CPT2 CES1 LIPC PNLIP
P4HB DGAT2 PNPLA3 LPL APOA4 CD36 PNPLA4 APOC3 CPT1A

Link: http://www.hmdb.ca/metabolites/HMDB55756
